Disease: long QT syndrome
Species: Caenorhabditis elegans
Database: Alliance of Genome Resources disease annotations
Description: An autosomal genetic disease that is characterized by delayed repolarization of the heart following a heartbeat increases the risk of episodes of torsade de pointes (TDP, a form of irregular heartbeat that originates from the ventricles).
Identifier: DOID:2843
Synonyms: long Q-T syndrome; LQT; PROLONGED QT INTERVAL
Parent terms: is a intrinsic cardiomyopathy; is a congenital heart disease; is a syndrome; is a Cardiac Arrhythmias
Child terms with annotated genes: Andersen-Tawil syndrome (1); Timothy syndrome (1); long QT syndrome 16 (1); long QT syndrome 1 (1); long QT syndrome 2 (2); long QT syndrome 8 (1); long QT syndrome 9 (1); long QT syndrome 12 (1); long QT syndrome 13 (3); long QT syndrome 14 (1); long QT syndrome 15 (1); Jervell-Lange Nielsen syndrome (1)
Evidence codes: IEA electronic annotation; IMP mutant phenotype

Associated genes (6):
- kqt-3 (Potassium voltage-gated channel subfamily KQT member 1): implicated, IMP PMID:15797864 | implicated via orthology, IEA based on KCNQ1 (Hsa); IEA based on KCNQ1 (Hsa), Kcnq1 (Rno)
- unc-44 (AO66 ankyrin;Ankyrin-2;Trans-sialidase;UNC-44;ZU5 domain-containing protein): implicated via orthology, IEA based on ANK2 (Hsa)
- stn-1 (Syntrophin-1): implicated via orthology, IEA based on SNTA1 (Hsa)
- kqt-1 (Potassium voltage-gated channel subfamily KQT member 5): implicated via orthology, IEA based on KCNQ (Dme) | implicated, IMP PMID:15797864
- unc-103 (Cyclic nucleotide-binding domain-containing protein;Potassium voltage-gated channel unc-103): implicated, IMP PMID:19038263 | implicated via orthology, IEA based on KCNH2 (Hsa), kcnh6a (Dre)
- rga-6 (Rho-GAP domain-containing protein): implicated, IMP PMID:19038263

Further genes annotated to more specific terms (7):
- algn-10 (Dol-P-Glc:Glc(2)Man(9)GlcNAc(2)-PP-Dol alpha-1,2-glucosyltransferase)
- cav-1 (Caveolin;Caveolin-1)
- cmd-1 (Calmodulin;EF-hand domain-containing protein)
- egl-19 (Voltage-dependent L-type calcium channel subunit alpha)
- irk-1 (Inward rectifier potassium channel irk-1)
- irk-2 (Inward rectifier potassium channel irk-1)
- irk-3 (IRK_C domain-containing protein;Inward rectifier potassium channel C-terminal domain-containing protein)
